Organism: Candida albicans SC5314
Source: Gene Ontology annotations
Aspect: biological process
Evidence codes: IMP mutant phenotype

Genes annotated directly (1):
- AQY1 (Aqy1p): acts upstream of or within, IMP PMID:16204575

GO term: cellular response to freezing
Any process that results in a change in state or activity of a cell (in terms of movement, secretion, enzyme production, gene expression, etc.) as a result of a freezing stimulus, temperatures below 0 degrees Celsius.
Identifier: GO:0071497
Parent terms: is a response to freezing; is a cellular response to cold
